Organism: Homo sapiens
Source: Gene Ontology annotations
Aspect: molecular function
Evidence codes: IDA direct assay; IEA electronic annotation; TAS traceable author statement

Genes annotated directly (4):
- SLC18A3 (solute carrier family 18 member A3): enables, TAS
- SLC22A1 (solute carrier family 22 member 1): enables, IDA PMID:15817714; IEA
- SLC22A2 (solute carrier family 22 member 2): enables, IDA PMID:15817714
- SLC22A4 (solute carrier family 22 member 4): enables, IDA PMID:22569296

GO term: acetylcholine transmembrane transporter activity
Enables the transfer of acetylcholine from one side of a membrane to the other. Acetylcholine is an acetic acid ester of the organic base choline and functions as a neurotransmitter, released at the synapses of parasympathetic nerves and at neuromuscular junctions.
Identifier: GO:0005277
Parent terms: is a neurotransmitter transmembrane transporter activity; is a acetate ester transmembrane transporter activity
Child terms with annotated genes: acetylcholine:proton antiporter activity (1)
